dorsal spinal cord interneuron anterior axon guidance (GO:0097380)
Homo sapiens, miEAA, GO Annotations indirect mature

microRNAs (10):
- hsa-miR-3184-3p
- hsa-miR-130b-5p
- hsa-miR-1264
- hsa-miR-7110-3p
- hsa-miR-6873-3p
- hsa-miR-335-5p
- hsa-miR-4753-3p
- hsa-miR-129-5p
- hsa-miR-6895-3p
- hsa-miR-6817-3p
